Gene list: TG(14:1(9Z)/20:5(5Z,8Z,11Z,14Z,17Z)/20:4(5Z,8Z,11Z,14Z))
Species: Homo sapiens
Database: Harmonizome dataset HMDB Metabolites of Enzymes
Link: http://www.hmdb.ca/metabolites/HMDB48334
Set type: metabolite
Association: protein-metabolite associations by manual literature curation
Measurement: association by literature curation

Genes (34):
PNLIPRP2 PNLIPRP1 CPT2 DGAT1 CPT1A CEL PNLIP MGLL CPT1B APOC3 MOGAT3 LIPG PNPLA3 PLB1 CD36 MTTP CES1 CETP APOE APOA4 SLC27A1 APOA1 PNPLA4 LIPC LIPE
P4HB LIPF MOGAT2 LIPA APOB MOGAT1 DGAT2 LPL APOA5
